occipital myotome
Mus musculus, Alliance of Genome Resources curated wild-type expression

Identifier: EMAPA:17353
Parent terms: is a myotome; part of tongue
Aspect: anatomical structure

Genes expressed here (6):
- Acvr2a (activin receptor IIA): (TS20, RNA in situ) PMID:7821227
- Des (desmin): (TS19, immunohistochemistry) PMID:25220152
- Dll1 (delta like canonical Notch ligand 1): (TS19, RNA in situ) PMID:25220152
- Rflna (refilin A): (TS20, RNA in situ) PMID:15661651
- Rflnb (refilin B): (TS20, RNA in situ) PMID:15661651
- Trps1 (transcriptional repressor GATA binding 1): (TS20, RNA in situ) PMID:14516672
